Organism: Homo sapiens
Source: miEAA, miRWalk GO mature

microRNAs (30):
- hsa-miR-9-5p
- hsa-miR-33a-5p
- hsa-miR-26a-5p
- hsa-miR-181a-5p
- hsa-miR-744-5p
- hsa-miR-16-5p
- hsa-miR-27a-3p
- hsa-miR-222-3p
- hsa-miR-192-5p
- hsa-miR-1-3p
- hsa-miR-186-5p
- hsa-miR-33b-5p
- hsa-miR-150-5p
- hsa-miR-210-3p
- hsa-miR-122-5p
- hsa-miR-26b-5p
- hsa-miR-128-3p
- hsa-miR-375-3p
- hsa-miR-758-3p
- hsa-miR-484
- hsa-miR-148b-3p
- hsa-miR-769-5p
- hsa-miR-335-5p
- hsa-mir-186
- hsa-miR-30a-5p
- hsa-miR-21-5p
- hsa-miR-92a-3p
- hsa-miR-652-3p
- hsa-miR-19a-3p
- hsa-miR-197-3p

microRNA set: GO0045332 phospholipid translocation
